PDCD4
Homo sapiens, miEAA, NPInter precursor

microRNAs (6):
- hsa-mir-122
- hsa-mir-196a-2
- hsa-mir-206
- hsa-mir-320a
- hsa-mir-421
- hsa-mir-6838
